# cellular response to xenobiotic stimulus

Organism: Bos taurus
Source: Gene Ontology annotations
Aspect: biological process
Evidence codes: IEA electronic annotation; ISS sequence or structural similarity

Any process that results in a change in state or activity of a cell (in terms of movement, secretion, enzyme production, gene expression, etc.) as a result of a stimulus from a xenobiotic, a compound foreign to the organism exposed to it. It may be synthesized by another organism (like ampicilin) or it can be a synthetic chemical.

Genes annotated directly (6):
- ADIPOQ (adiponectin, C1Q and collagen domain containing): involved in, ISS
- RBM22 (RNA binding motif protein 22): involved in, IEA; ISS
- FBP1 (fructose-bisphosphatase 1): involved in, ISS
- PPM1F (protein phosphatase, Mg2+/Mn2+ dependent 1F): involved in, ISS; IEA
- GPLD1 (glycosylphosphatidylinositol specific phospholipase D1): involved in, IEA; ISS
- MEF2C (myocyte enhancer factor 2C): involved in, ISS

Genes annotated directly: involved in, IEA (7):
KCNH2 NKX3-1 KCNQ1 MYC ANKRD1 WNK4 HTR1B

Further genes annotated to more specific terms (49):
PRKCE, CYP2C87, DPYD, CRYZ, CYP1A1, LOC100295687, SULT1C3, VKORC1, RBBP9, CYP1B1, CYP2C282, AIP, ABCB11, E1B8U6, CYP2C281, CYP2D6, CYP2J30, GSTA2, LOC783879, CYP26A1, CYP2E1, UPP2, CYP2F1, CYP2U1, GSTO2,
GSTA4, AADAC, CYP26B1, GSTA1, ABHD10, FMO4, AOX1, CYP2B39, FMO2, GSTA5, S100A12, CYP4B1, CBR1, CYP2B6, CYP2C88, TPMT, NR1I2, AHRR, AHR, CYP46A1, LOC521656, CYP1A2, CYP2C23, CYP2W1

Identifier: GO:0071466
Parent terms: is a response to xenobiotic stimulus; is a cellular response to chemical stimulus
Child terms with annotated genes: xenobiotic metabolic process (49)
